# autosomal dominant intellectual developmental disorder 33

Organism: Rattus norvegicus
Source: Rat Genome Database disease ontology annotations
Evidence codes: ISO sequence orthology

An autosomal dominant intellectual developmental disorder that has material basis in an autosomal dominant mutation of the DPP6 gene on chromosome 7q36.2.

Genes annotated directly (1):
- Dpp6 (dipeptidyl peptidase like 6): ISO from OMIM; ISO from ClinVar PMID:23832105

Identifier: DOID:0070063
Synonyms: autosomal dominant intellectual disability 33; autosomal dominant mental retardation 33; autosomal dominant non-syndromic intellectual disability 33; MRD33
Parent terms: is a autosomal dominant intellectual developmental disorder
